GO term: D-mannose binding
Species: Aspergillus nidulans FGSC A4
Database: Gene Ontology annotations
Description: Binding to mannose, a monosaccharide hexose, stereoisomeric with glucose, that occurs naturally only in polymerized forms called mannans.
Identifier: GO:0005537
Parent terms: is a monosaccharide binding
Aspect: molecular function
Evidence codes: IBA biological aspect of ancestor

Genes annotated directly (2):
- ANIA_06307 (legume-like lectin family protein): enables, IBA
- ANIA_07302 (putative lectin family integral membrane protein): enables, IBA
